microRNA set: positive regulation of natural killer cell proliferation (GO:0032819)
Species: Homo sapiens
Database: miEAA, GO Annotations indirect mature

microRNAs (67):
- hsa-miR-101-3p
- hsa-miR-103b
- hsa-miR-10a-5p
- hsa-miR-10b-5p
- hsa-miR-122-5p
- hsa-miR-124-3p
- hsa-miR-125a-3p
- hsa-miR-125a-5p
- hsa-miR-125b-5p
- hsa-miR-130a-3p
- hsa-miR-130b-3p
- hsa-miR-135a-5p
- hsa-miR-143-5p
- hsa-miR-148a-3p
- hsa-miR-148b-3p
- hsa-miR-152-3p
- hsa-miR-16-5p
- hsa-miR-195-5p
- hsa-miR-197-3p
- hsa-miR-204-5p
- hsa-miR-216a-5p
- hsa-miR-218-5p
- hsa-miR-24-3p
- hsa-miR-296-3p
- hsa-miR-301a-3p
- hsa-miR-301b-3p
- hsa-miR-3135b
- hsa-miR-335-5p
- hsa-miR-339-5p
- hsa-miR-346
- hsa-miR-3614-3p
- hsa-miR-3620-3p
- hsa-miR-3652
- hsa-miR-3666
- hsa-miR-375-3p
- hsa-miR-378a-5p
- hsa-miR-3934-5p
- hsa-miR-4284
- hsa-miR-4295
- hsa-miR-4430
- hsa-miR-4493
- hsa-miR-454-3p
- hsa-miR-455-3p
- hsa-miR-4705
- hsa-miR-4777-3p
- hsa-miR-500b-3p
- hsa-miR-504-3p
- hsa-miR-548as-3p
- hsa-miR-5582-5p
- hsa-miR-568
- hsa-miR-5692a
- hsa-miR-605-3p
- hsa-miR-6126
- hsa-miR-640
- hsa-miR-6511a-3p
- hsa-miR-6511b-3p
- hsa-miR-6736-3p
- hsa-miR-6770-5p
- hsa-miR-6773-3p
- hsa-miR-6787-3p
- hsa-miR-6790-3p
- hsa-miR-6821-3p
- hsa-miR-6854-5p
- hsa-miR-6879-3p
- hsa-miR-764
- hsa-miR-8485
- hsa-miR-92a-3p
